# kinetoplast

Organism: Homo sapiens
Source: Harmonizome dataset COMPARTMENTS Text-mining Protein Localization Evidence Scores
Set type: cellular component
Association: protein-cellular component associations from automated text-mining of biomedical literature
Measurement: association by text-mining

A sub-structure within the large single mitochondrion of kinetoplastid parasites and which is closely associated with the flagellar pocket and basal body of the flagellum. (Gene Ontology, GO_0020023)

Genes (95):
- TOP3A (DNA topoisomerase III alpha)
- TOP1 (DNA topoisomerase I)
- KIFAP3 (kinesin associated protein 3)
- RPS12 (ribosomal protein S12)
- TATDN1 (TatD DNase domain containing 1)
- BMAL2 (basic helix-loop-helix ARNT like 2)
- SSBP3 (single stranded DNA binding protein 3)
- TOP2B (DNA topoisomerase II beta)
- CFC1 (cryptic, EGF-CFC family member 1)
- VSX2 (visual system homeobox 2)
- PIF1 (PIF1 5'-to-3' DNA helicase)
- SENP3 (SUMO specific peptidase 3)
- MOB1B (MOB kinase activator 1B)
- TDP1 (tyrosyl-DNA phosphodiesterase 1)
- TBCCD1 (TBCC domain containing 1)
- PSG3 (pregnancy specific beta-1-glycoprotein 3)
- MOB1A (MOB kinase activator 1A)
- FDFT1 (farnesyl-diphosphate farnesyltransferase 1)
- TRIM63 (tripartite motif containing 63)
- AADACL3 (arylacetamide deacetylase like 3)
- CYB5R5 (cytochrome b5 reductase 5 (putative))
- MX2 (MX dynamin like GTPase 2)
- CDK12 (cyclin dependent kinase 12)
- CETN1 (centrin 1)
- LONP1 (lon peptidase 1, mitochondrial)
- FOXRED1 (FAD dependent oxidoreductase domain containing 1)
- LIG1 (DNA ligase 1)
- POLI (DNA polymerase iota)
- TCN2 (transcobalamin 2)
- TRIM55 (tripartite motif containing 55)
- CSHL1 (chorionic somatomammotropin hormone like 1)
- UBE2K (ubiquitin conjugating enzyme E2 K)
- MTPAP (mitochondrial poly(A) polymerase)
- CRK (CRK proto-oncogene, adaptor protein)
- LGALS13 (galectin 13)
- DHFR (dihydrofolate reductase)
- SPTLC2 (serine palmitoyltransferase long chain base subunit 2)
- GPI (glucose-6-phosphate isomerase)
- DNASE1 (deoxyribonuclease 1)
- TRIAP1 (TP53 regulated inhibitor of apoptosis 1)
- TBX3 (T-box transcription factor 3)
- PNMA1 (PNMA family member 1)
- TACSTD2 (tumor associated calcium signal transducer 2)
- LIG3 (DNA ligase 3)
- PLK1 (polo like kinase 1)
- B4GALNT2 (beta-1,4-N-acetyl-galactosaminyltransferase 2 (SID blood group))
- CD8A (CD8 subunit alpha)
- RPL14 (ribosomal protein L14)
- DCPS (decapping enzyme, scavenger)
- SQLE (squalene epoxidase)
- CAND2 (cullin associated and neddylation dissociated 2 (putative))
- GPT (glutamic--pyruvic transaminase)
- RAB1A (RAB1A, member RAS oncogene family)
- TYMS (thymidylate synthetase)
- RAB13 (RAB13, member RAS oncogene family)
- LIG4 (DNA ligase 4)
- AURKB (aurora kinase B)
- SLC25A19 (solute carrier family 25 member 19)
- CD200 (CD200 molecule)
- HLA-DPB1 (major histocompatibility complex, class II, DP beta 1)
- PON2 (paraoxonase 2)
- TOP2A (DNA topoisomerase II alpha)
- SMC5 (structural maintenance of chromosomes 5)
- TAMALIN (trafficking regulator and scaffold protein tamalin)
- CLPB (ClpB family mitochondrial disaggregase)
- KCNAB2 (potassium voltage-gated channel subfamily A regulatory beta subunit 2)
- AK2 (adenylate kinase 2)
- G6PD (glucose-6-phosphate dehydrogenase)
- PGD (phosphogluconate dehydrogenase)
- TENT4A (terminal nucleotidyltransferase 4A)
- CPB2 (carboxypeptidase B2)
- CD79A (CD79a molecule)
- RPA1 (replication protein A1)
- CCNB2 (cyclin B2)
- PCSK7 (proprotein convertase subtilisin/kexin type 7)
- CETN2 (centrin 2)
- ABCB1 (ATP binding cassette subfamily B member 1)
- PRIM1 (DNA primase subunit 1)
- MGAM (maltase-glucoamylase)
- ACKR5 (atypical chemokine receptor 5)
- ERCC2 (ERCC excision repair 2, TFIIH core complex helicase subunit)
- DDX21 (DExD-box helicase 21)
- GAPDH (glyceraldehyde-3-phosphate dehydrogenase)
- RPS14 (ribosomal protein S14)
- ACO2 (aconitase 2)
- FDPS (farnesyl diphosphate synthase)
- ENPEP (glutamyl aminopeptidase)
- DHX9 (DExH-box helicase 9)
- MVP (major vault protein)
- CTRL (chymotrypsin like)
- PEPD (peptidase D)
- TST (thiosulfate sulfurtransferase)
- TES (testin LIM domain protein)
- HM13 (histocompatibility minor 13)
- APEH (acylaminoacyl-peptide hydrolase)
